Organism: Arabidopsis thaliana
Source: Gene Ontology annotations
Aspect: molecular function
Evidence codes: IBA biological aspect of ancestor; IEA electronic annotation

Genes annotated directly (2):
- ALG12 (homolog of asparagine-linked glycosylation 12): enables, IBA
- AT1G11880 (transferases, transferring hexosyl groups): enables, IEA

Further genes annotated to more specific terms (1):
- AT1G78800 (UDP-Glycosyltransferase superfamily protein)

GO term: alpha-1,6-mannosyltransferase activity
Catalysis of the transfer of a mannose residue to an oligosaccharide, forming an alpha-(1->6) linkage.
Identifier: GO:0000009
Synonyms: 1,6-alpha-mannosyltransferase activity
Parent terms: is a mannosyltransferase activity
Child terms with annotated genes: dol-P-Man:Man(7)GlcNAc(2)-PP-Dol alpha-1,6-mannosyltransferase activity (1); GDP-Man:Man(2)GlcNAc(2)-PP-Dol alpha-1,6-mannosyltransferase activity (1)
